Organism: Drosophila melanogaster
Source: Gene Ontology annotations
Aspect: cellular component
Evidence codes: IDA direct assay; ISS sequence or structural similarity; NAS non-traceable author statement

Genes annotated directly (6):
- g (garnet): located in, NAS PMID:10659786
- Grasp65 (Grasp65): located in, IDA PMID:15975913
- Grip (Glutamate receptor interacting protein): located in, IDA PMID:16682643
- nac (neuronally altered carbohydrate): located in, IDA PMID:15530860
- Slh (SLY-1 homologous): located in, ISS
- sona (sol narae): located in, IDA PMID:27535473

Further genes annotated to more specific terms (31):
Afti, alphaCOP, AP-1-2beta, AP-1gamma, AP-1mu, AP-1sigma, AP-2alpha, AP-2mu, AP-2sigma, Arf1, beta'COP, betaCOP, CG5946, Chc, Clc, deltaCOP, epsilonCOP, gammaCOP, Rab11, Rab8, Rab9D, Rab9Db, Rab9E, Rab9Fa, Rab9Fb,
RabX2, rgn, SppL, syd, VAChT, zetaCOP

GO term: Golgi-associated vesicle
Any vesicle associated with the Golgi complex and involved in mediating transport within the Golgi or between the Golgi and other parts of the cell.
Identifier: GO:0005798
Parent terms: is a cytoplasmic vesicle
Child terms with annotated genes: COPI-coated vesicle (9); trans-Golgi network transport vesicle (21); Golgi-associated vesicle membrane (21)
